Gene set: lymphoid progenitor cell differentiation (GO:0002320)
Species: Danio rerio
Database: FishEnrichr library GO Biological Process GeneRIF
Set type: genes linked to the term through PubMed papers that mention both

Genes (10):
ak2, cd79a, dpy30, fam49a, gfi1aa, gfi1b, kmt2a, ndrg1b, ptenb, zfpm1
